# sensitive to sampangine

Organism: Schizosaccharomyces pombe
Source: PomBase single-locus phenotype annotations

A phenotype observed in the vegetative growth phase of the life cycle in which cells show increased sensitivity to sampangine. Cells stop growing (and may die) at a concentration of sampangine that allows wild type cells to grow.

Genes whose perturbation gives this phenotype (1):
- hem13 (coproporphyrinogen III oxidase): hem13-1 (amino_acid_mutation, Overexpression, cell growth assay) PMID:28377506

Identifier: FYPO:0007189
Synonyms: hypersensitive to sampangine; sensitive to sampangine during vegetative growth
Parent terms: is a increased sensitivity to chemical during vegetative growth
